# thalamus subventricular zone

Organism: Mus musculus
Source: Alliance of Genome Resources curated wild-type expression
Aspect: anatomical structure

Genes expressed here (2):
- Prox1 (prospero homeobox 1): (TS22, immunohistochemistry) PMID:17117441; (TS22, RNA in situ) PMID:17117441
- Robo1 (roundabout guidance receptor 1): (TS22, RNA in situ) PMID:28219675

Identifier: EMAPA:36603
Parent terms: is a diencephalon subventricular zone; part of thalamus
